# RNA polymerase III type 3 promoter sequence-specific DNA binding

Organism: Danio rerio
Source: Gene Ontology annotations
Aspect: molecular function
Evidence codes: IBA biological aspect of ancestor; ISS sequence or structural similarity

Binding to a sequence of DNA that is a part of a type 3 promoter that controls transcription by RNA polymerase III (Pol III). A type 3 Pol III promoter is composed of elements upstream of the transcription start site, including a TATA box. The human U6 snRNA gene has a type 3 promoter. Type 3 Pol III promoters have not been observed in S. cerevisiae.

Genes annotated directly (4):
- brf2 (BRF2 general transcription factor IIIB subunit): enables, ISS
- snapc4 (small nuclear RNA activating complex, polypeptide 4): enables, IBA
- zgc:162472 (zgc:162472): enables, IBA
- bdp1 (BDP1 general transcription factor IIIB subunit): enables, IBA

Identifier: GO:0001006
Parent terms: is a RNA polymerase III cis-regulatory region sequence-specific DNA binding
